Organism: Candida albicans SC5314
Source: Gene Ontology annotations
Aspect: molecular function
Evidence codes: IBA biological aspect of ancestor; IEA electronic annotation

Genes annotated directly (3):
- HLJ1 (type I HSP40 co-chaperone): enables, IBA
- CNS1: enables, IBA
- ZUO1 (zuotin): enables, IEA; IBA

Genes annotated directly: enables, IEA (4):
CAALFM_C500350CA, CAALFM_C601460CA, CAALFM_CR08420WA, YDJ1

GO term: Hsp70 protein binding
Binding to a Hsp70 protein, heat shock proteins around 70kDa in size.
Identifier: GO:0030544
Parent terms: is a heat shock protein binding; is a protein-folding chaperone binding
